Organism: Drosophila melanogaster
Source: FlyBase phenotype annotations (phenotypic class, or the anatomical structure affected)

Genes whose perturbation gives this phenotype (1):
- vnd (ventral nervous system defective): vnd<6> (embryonic stage 11) PMID:17038517

Phenotype: Tv5 neuroblast
Neuroblast 5 of the ventral tritocerebrum. It displays serial homology to NB6-1 and NB7-1 (Urbach et al., 2016). It delaminates in late embryonic stage 11 (Urbach et al., 2016).
Identifier: FBbt:00005982
Parent terms: is a ventral tritocerebral neuroblast
